Organism: Homo sapiens
Source: Orphanet rare diseases and associated genes

Associated genes (1):
- ABCC2 (ATP binding cassette subfamily C member 2): disease-causing germline mutation(s)

Disease: Dubin-Johnson syndrome
A rare metabolic liver disease characterized clinically by a benign, chronic, predominantly conjugated hyperbilirubinemia, and histopathologically by black-brown pigment deposition in parenchymal liver cells.
Identifier: ORPHA:234
Parent terms: is a Disorder of bilirubin metabolism and excretion; is a Rare metabolic liver disease
